# ZFP57 (ZFP57 zinc finger protein)

Organism: Homo sapiens
Source: ChEA3 tissue library, retina
Content: genes co-expressed with the factor in samples of this tissue

Co-expressed genes (300):
RP11-159J3.1, SGCG, IL6STP1, HHATL, RP11-692N5.2, CTB-147C22.3, AP000568.2, LGMNP1, ARHGEF6, HSPE1P3, GOT2P3, TACC1, STK24P1, RPL23AP96, MTND4P12, TATDN2P3, RP11-903H12.5, PLEKHA3P1, ANG, LCNL1, MYRIP, SGK3, RNASE1, RP11-345J13.1, ARHGEF37,
AC104534.3, ATG4A, SNRPGP2, GOT2P2, AMD1, RASL12, RP11-665C16.9, CTD-3214H19.4, PNPLA5, RWDD4P2, CTD-2073O6.1, SNRPEP2, NUS1P4, TMPRSS5, SETD7, TMEM245, RP5-877J2.1, RPL7P1, PARM1, TRPM7, LCN9, RPL23AP48, FAM8A6P, EIF4A2P3, VTI1B,
RP11-589F5.4, MYL7, C1S, RP11-341N2.5, RPL23AP87, CRYBG1, RP1-241P17.4, ITLN1, S100A1, TRPM3, PNPLA3, INTS6, RPL23AP45, NACA3P, PPIAP22, AC007325.3, AC023491.1, RP5-875O13.7, CILP2, RP13-444K19.1, SNRPFP1, RAB1A, GNRHR2P1, NPFFR1, MIA-RAB4B,
HNRNPA1P44, SEC63, LAMP2, CYBRD1, AC005251.3, SCGB1D2, RPS27P14, NEDD4L, APLN, AHCYL2, AC007192.4, ITGAV, GJB1, RP11-959F10.6, RP11-413E6.11, DNAJC3, PKP4, AC069368.3, PPP1R14BP3, CKMT2, HSF4, HMGCS2, SLC7A2, ABHD2, UCP1,
ARMC10P1, SPCS2P4, GH1, HOMER2, AC093106.6, RP11-64B16.2, AC079776.4, ENDOD1, NAP1L1P3, MOG, SAV1, SLC51B, PDK3, RPL7P27, SLC30A1, SLC16A12, RPL23AP24, CD79A, ENPEP, S1PR5, S100B, TMED10, ERLIN2, USP53, OR52K3P,
KRT19P1, TRIM75, TMEM268, GRAMD4, PSAP, RP1-152L7.5, ITPRID2, RTP2, PEX5, RPL7AP7, HLCS, TMEM38B, LINC00266-2P, FUT5, ERP44, EEF1GP1, AC104843.3, PTHLH, STRIP2, BEST1, ADRA2B, FAHD2CP, HSPE1P4, STARD7, KB-1183D5.16,
RP11-278L15.4, CNBD1, TPMTP4, TGDS, SARAF, RP11-134F2.7, VEGFA, STK24, S100A5, ZFAND5, AP1S2, PLIN4, SLC16A4, RDH11, TMCC3, TBX22, SLC39A6, TAX1BP1, MKRN4P, GAB1, C1R, PSMC1P1, SOX5P1, SLC6A12, ATMIN,
RPL23AP97, RAB11AP1, SOWAHB, RP11-34P1.2, FLVCR2, C4B_2, CYP1A1, GALNT1, RP11-1035H13.3, ITGB8, FZD4, ACAD11, ASAH1, TRIM63, RP11-256G5.1, SNTB1, FGFR2, FAM13A, FXYD1, UBD, AC007919.18, STIM2, TOR1AIP1, GS1-309P15.4, EIF4BP7,
SERPINE3, DCT, GNS, ZRSR2, TBC1D3I, TFCP2L1, GOLM2, PTN, CLGN, KSR1, PLPBP, AL590762.6, CD302, AC098614.1, VN1R90P, EEF1A1P1, RP4-607J2.1, RP11-807H22.5, NOAZFP, TRPM1, TERF1P4, PI15, AC008155.1, RP3-507I15.1, CCDC160,
BTF3P15, RPL23AP49, RPL3P2, EDA, AC069154.4, CAPN3, CCDC28A, GPNMB, FO538757.2, CH507-9B2.4, MAOB, RPL36AP21, AC027682.1, SH3BGRL, GINM1, RP4-535B20.2, PDLIM5, LONP2, CRYL1, SASH1, MYO1D, LL0XNC01-221F2.2, SDC2, RPL24P2, GOLPH3L,
HSFX1, TSHZ2, RP11-403P14.1, TAB2, HSDL2, CRPPA, DSTYK, RP11-486E2.1, PCDHGB4, BMP8B, RP11-397E7.2, GTF2F2, TYRP1, CD24P4, SMOC2, C8orf44-SGK3, HIBADH, MYLIP, IGF2, TCEA1P2, SMIM11B, HPS3, RP3-370M22.8, KLHL3, WWTR1,
ENPP2, RP11-762I7.5, CNGB3, CFAP126, IFNL4, RORC, ATP5F1EP2, CYCSP39, CCDC13, FICD, SOX6, GMPS, AC073465.3, ITPR1, LPIN2, RP11-63P12.2, CTB-50E14.5, HADHB, RP11-51L5.7, SMCO4, EEF1A1P42, EMC2, EEF1A1P21, SLC35G1, MAP3K15
